Thyroid Neoplasm
Homo sapiens, Enrichr library GeDiPNet 2023

Set type: genes associated with a disease
Resource: http://gedipnet.bicnirrh.res.in/

Genes (59):
BMPR1A BRAF BRD4 CCL2 CCND1 CSF2 CXCL10 CXCL8 ECE1 EDN3 EDNRB ENPP2 EPCAM EPO EPOR FAN1 GDNF GNAS HIF1A HPGD HRAS IFNA2 IL1B IL6 KRAS
LMNA MLH1 MLH3 MSH2 MSH6 NCOA4 NRAS NRTN PDGFA PIK3CA PMS1 PMS2 PPARG PRDM2 PRKAR1A PTEN PTGES2 PTGS2 RAP1GAP RET RPS20 RXRA SEMA3C SEMA3D SEMA4A
SLC5A5 TCF7L1 TERT TGFBR2 TNF TP53 TPM3 TPR TSHR
